Capra ibex ibex: curated Gene Ontology annotations
Source: UniProt-GOA
Evidence codes: ISS sequence or structural similarity

proton-transporting ATP synthase complex (cellular component, GO:0045259)
- MT-ATP8 (ATP synthase F(0) complex subunit 8): part of, ISS
